PMC2810662-gb-2009-10-11-r121-S6.XLSX-Sheet4 2-NFATC2 NFATC2
Homo sapiens, Enrichr library Rummagene transcription factors

Study: PMC2810662
Set type: gene sets mined from supplementary tables of open-access papers
Resource: https://rummagene.com/

Genes (33):
FOSB FUS HOXA10 HOXA11 HOXA9 IRF8 JUN KLF4 LMO2 MAFB MAX MLLT3 MXI1 NFATC1 NFATC2 NFKB1 NFYC NOTCH1 NRAS PPARD PPARG PRDM1 RARA RARG RXRB
SMAD4 SNAI3 SP1 SREBF1 STAT1 STAT3 TCFL5 YY1
